Organism: Homo sapiens
Source: Harmonizome dataset CTD Gene-Disease Associations
Set type: disease
Association: gene-disease associations by manual literature curation
Measurement: association by literature curation

Genes (422):
RAP1GAP, PRKAR1A, IFNG, SMO, GLI2, GLI1, MIR15A, IL17A, ITGB2, DEFA3, NPM1, F3, THBD, FLT3, AKT1, ITGAL, MIR16-1, AQP9, CEBPE, PML, RARA, ZBTB16, CEBPA, ITGAX, CD44,
ITGAM, CASP3, BAX, CDKN1A, PARP1, BCL2, GSTM1, ABCC1, TNFRSF10B, CASP8, BIRC5, TP53, FAS, CASP9, CDKN1B, ABCB1, MCL1, TYMS, VCAM1, BIRC2, MAPK14, RELA, HIF1A, STAT3, VDR,
BCL2L1, UBE2C, DUSP4, VEGFA, TNFSF10, IL4, CCNE1, S100A9, RB1, IGFBP3, FYN, CCNG1, TOP2A, H2AX, PLAT, CYP3A4, CDKN3, JUN, CXCR4, XIAP, BTG2, SOD2, ITPR1, BID, CCNB1,
TNF, MAPK8, ABCC2, IL6, KPNA2, NFKBIA, CYCS, H4C3, CCL4, BIRC3, NFE2L1, GCLC, TNFAIP3, TNFSF11, CAT, S100A8, ASS1, MYC, ANXA2, CYBA, MT1X, IL2, CCL2, TGFA, CDK1,
CDKN2A, MMP1, CXCL8, ABCC3, KRT8, CCND1, CTNNB1, EDNRB, GPX3, FASLG, BRCA1, IFITM1, PCK1, GHR, GRB10, ABCG2, SMAD2, HMGB2, CD14, NOX4, HOXA5, PLTP, NAMPT, S100P, TNFSF9,
CD69, TGFB1, RPS6KB1, CCNA2, INHBA, ALAS1, TAGLN, CASP1, FKBP5, PCNA, BMP4, IL1B, CDK2, LIG1, TAFA5, DHFR, CDCA3, MT1A, RFC2, TCF12, RXRA, SERPINB1, IL10, GSTP1, TAP1,
TGFBR2, MAPK3, DHRS3, PRC1, OGG1, CCL5, MYCN, CASP6, MPO, PRKCB, LBH, BST2, GPX2, MAPK1, BBC3, DDIT3, RELB, PKP2, GSK3B, RRAS, NFE2L2, PTEN, VAV3, KEAP1, PPAT,
HCK, STAT1, PKNOX2, HSD17B2, RRM2, HDAC4, SKP2, EP300, CDC25A, ABL1, TFAP2A, GDNF, CEBPB, GATA3, KIT, CLDN7, NASP, DHRS2, TGFB2, ERBB4, BAK1, EIF4EBP1, NCF2, HMOX1, DUSP1,
NQO1, ARHGDIB, DUSP2, NR3C1, PPARG, MDM2, MAP2K6, CD38, BRCA2, AGR2, CDK5, SNCA, CXCL9, LSP1, CDKN2B, ERBB2, TP53I3, TP73, PRR16, SERPINB2, LAMC1, EIF4A2, CDC25B, NAV1, LY6E,
BAMBI, ATM, SOX2, PDE4B, GSN, KLF4, BTG1, BHLHE40, HES1, IGF1R, CCL3, ORM1, FOXO1, ITGA4, P4HA1, CYP1A1, GCLM, COL1A2, GRB2, MCM2, DOK4, PRKCD, ISG20, EGR1, CD86,
ACTG2, AKAP9, SFRP2, ATF3, GFAP, KCNAB2, IL1A, DFFA, ABCC4, HIPK1, CCNE2, MAPKAPK2, SLC39A8, HAS2, BDNF, CTH, SCAMP5, DUSP10, BMAL1, HSPD1, IGF1, GPX1, NR2F2, MIR21, MAP2K3,
IRF1, IGFBP5, SMAD4, SPARC, PRNP, LYN, XRCC5, CREBBP, PPARD, PIK3R1, WNT3A, MIR497, TRIB1, MAP2K1, ATP2B1, MMP16, SRI, EGR3, OLR1, MAFF, RUNX2, NOS3, JUNB, EGFR, TENT5C,
SPP1, RAD51, TIMP1, IL18, GDF15, G6PD, MTHFD2, ARHGAP5, LRIG1, NES, CDCA7L, THBS1, TLR4, STAT5A, GLS, CASP7, ADM, PRDM2, CYBB, VIM, CHUK, NOS2, TERT, LIMCH1, SCD,
GSR, ERRFI1, GADD45A, SERPINB8, SREBF1, TUBB3, CFLAR, IER3, IRS1, MACF1, PTPRE, SRXN1, TXNIP, CCNB2, ANXA1, RABGGTB, MYH11, ODC1, CENPF, PECAM1, KLF5, SPHK1, CYP3A5, ADAMTS1, MERTK,
FZD5, KCTD12, IL1RN, COL1A1, HSPA1B, NFKB1, TMPO, DNMT3B, FUBP1, FAM107B, RAD54L, TH, FOSL2, SLC20A1, MSX2, CSE1L, CLGN, GAS7, BCL2A1, PTK2B, EEF1A2, LTBR, NCF1, NEUROG1, CRYAB,
NID2, PDCD5, SDCBP, SLCO3A1, RHOQ, IKBKB, NCOA2, DAPK1, EEF1A1, CCND2, KCNQ2, IMPDH2, GBP1, LRRFIP1, PLAUR, E2F1, CDC42, TMC6, MT3, CDKN2C, CDKN2D, GART, MAPK9, HMGCS1, MGMT,
SLC7A5, EGF, JAK1, SERPINE1, RUNX3, SP3, FST, ID2, ACTB, MIR10B, CAV1, GREM1, TPI1, NR1I2, VLDLR, CCL8, GCNT2, DDIT4, NOTCH2, ICAM1, MIR146B, CYB5R2

Set: Leukemia, Promyelocytic, Acute
Link: http://ctdbase.org/detail.go?type=disease&acc=MESH:D015473
